Organism: Gallus gallus
Source: Gene Ontology annotations
Aspect: biological process
Evidence codes: IBA biological aspect of ancestor; IEA electronic annotation; ISS sequence or structural similarity

Genes annotated directly (11):
- BCL6 (BCL6 transcription repressor): involved in, IBA; ISS PMID:9110977
- IL1R1 (interleukin 1 receptor type 1): involved in, IBA
- AHSG (alpha 2-HS-glycoprotein): involved in, IBA; IEA
- IL1RL2 (interleukin 1 receptor like 2): involved in, IBA
- SETD6 (SET domain containing 6): involved in, ISS
- ANXA1 (annexin A1): involved in, IEA; ISS
- CASP1 (caspase 1): involved in, IBA
- SEMA7A (semaphorin 7A): involved in, IBA; IEA
- PIK3AP1 (phosphoinositide-3-kinase adaptor protein 1): involved in, ISS
- SBNO2 (strawberry notch homolog 2): involved in, IBA; IEA
- UFL1 (UFM1 specific ligase 1): involved in, ISS

Genes annotated directly: involved in, IEA (16):
- DAGLB (diacylglycerol lipase beta)
- MGLL (monoglyceride lipase)
- FOXP1 (forkhead box P1)
- ARMH4 (armadillo like helical domain containing 4)
- TNC (tenascin C)
- CYLD (CYLD lysine 63 deubiquitinase)
- TLR4 (toll like receptor 4)
- ALOX5 (arachidonate 5-lipoxygenase)
- BST1 (bone marrow stromal cell antigen 1)
- SHPK (sedoheptulokinase)
- LRRC19 (leucine rich repeat containing 19)
- PARK7 (Parkinsonism associated deglycase)
- LOC107049895 (LETM1 domain-containing protein 1-like)
- ADAMTS12 (ADAM metallopeptidase with thrombospondin type 1 motif 12)
- NR1D2 (nuclear receptor subfamily 1 group D member 2)
- JAK2 (Janus kinase 2)

Further genes annotated to more specific terms (112):
A0A8V0XYT6, A0A8V0ZVA9, ABCC1, AGT, AHR1A, APOA1, APP, ARNT, AXL, C1QTNF3, CAMK2N1, CCN3, CD200, CD200L, CD200R1A, CD200R1B, CD47, CD81, CDH5, CEBPA, CEBPB, CHST4, CLOCK, CST7, DAGLA,
DNASE1, DNASE1L3, DSG2, ENPP3, ETS1, EXTL3, FAM76B, FEM1A, FFAR4, FNDC4, FXR1, GATA3, GHRL, GHSR, GNA14, GPER1, HSF3, HYAL2, IGF1, IL10, IL17RA, IL18, IL22, IL22RA1, IL33R,
IL8L2, INFG, ISL1, LOC101752250, LOC419888, LOC770026, LPCAT3, LPL, LRFN5, LRP1, MACIR, MAP3K8, MAPK13, MAPK3, MFHAS1, MKRN2, MVK, NAPEPLD, NFATC1, NFKB1, NFKBIZ, NINJ1, NLRC3, NR1D1, NR1H3,
NR4A3, OTU, PDCD4, PPARA, PRMT2IP, PSMA1, PTPN6, RB1, SBNO1, SETD4, SHARPIN, SMPDL3B, SNX4, STAP1, STAT3, SYT11, TLR3, TNFAIP3, TNFAIP6, TNFRSF11A, TNFRSF1B, TNFSF11, TRADD, TRAF1, TRAF2,
TREM2, TRIM45, TRIM65, TRPV4, TTBK1, TTC1, UACA, UBAC2, VPS35, WISP1, ZDHHC5, ZDHHC9

GO term: regulation of inflammatory response
Any process that modulates the frequency, rate or extent of the inflammatory response, the immediate defensive reaction (by vertebrate tissue) to infection or injury caused by chemical or physical agents.
Identifier: GO:0050727
Parent terms: is a regulation of defense response; is a regulation of response to external stimulus
Regulates: regulates inflammatory response
Child terms with annotated genes: regulation of acute inflammatory response (7); regulation of chronic inflammatory response (1); regulation of inflammatory response to antigenic stimulus (5); negative regulation of inflammatory response (64); positive regulation of inflammatory response (46); regulation of respiratory burst involved in inflammatory response (1); regulation of inflammatory response to wounding (4); regulation of neuroinflammatory response (17); regulation of histamine secretion by mast cell (1)
